Organism: Schizosaccharomyces pombe
Source: Gene Ontology annotations
Aspect: biological process
Evidence codes: IBA biological aspect of ancestor; IC inferred by curator; IMP mutant phenotype; NAS non-traceable author statement

Genes annotated directly (4):
- mmi1 (YTH family RNA-binding protein Mmi1): involved in, IMP PMID:25989903
- air1 (TRAMP complex zinc knuckle subunit Air1): involved in, IBA
- rrp6 (exosome 3'-5' exoribonuclease subunit Rrp6): involved in, IMP PMID:25989903; IBA
- rmn1 (MTREC (exosome adaptor) complex RNA-binding subunit Rmn1): involved in, NAS

Genes annotated directly: involved in, IC (4):
cbc1, cbc2, cbc3, pir2

GO term: nuclear polyadenylation-dependent CUT catabolic process
The chemical reactions and pathways occurring in the nucleus and resulting in the breakdown of a cryptic unstable transcript (CUT), initiated by the enzymatic addition of a sequence of adenylyl residues (polyadenylation) at the 3' end the target CUT.
Identifier: GO:0071039
Parent terms: is a nuclear RNA surveillance; is a CUT catabolic process
